Organism: Rattus norvegicus
Source: Gene Ontology annotations
Aspect: biological process
Evidence codes: ISO sequence orthology; ISS sequence or structural similarity

Genes annotated directly (1):
- Sphk1 (sphingosine kinase 1): involved in, ISS; ISO

GO term: regulation of endosomal vesicle fusion
Any process that modulates the frequency, rate or extent of endosomal vesicle fusion.
Identifier: GO:1905364
Synonyms: regulation of endosome vesicle fusion
Parent terms: is a regulation of vesicle fusion
Regulates: regulates endosomal vesicle fusion
